# EP300 (EP300 lysine acetyltransferase) (part 1 of 15)

Organism: Homo sapiens
Source: GTRD 20.06
Method: at least one ChIP-seq meta-cluster of the factor in the promoter, -1000 to +100 bp from the transcription start site

Bound genes (37296):
5S_rRNA, 7SK, A1BG, A1BG-AS1, A1CF, A2M, A2M-AS1, A2ML1, A3GALT2, A4GALT, A4GNT, AA06, AAAS, AACS, AACSP1, AADAC, AADACL2, AADACL3, AADACP1, AADAT, AAGAB, AAK1, AAMDC, AAMP, AANAT,
AAR2, AARD, AARS1, AARS2, AARSD1, AASDH, AASDHPPT, AASS, AATBC, AATF, ABALON, ABAT, ABCA1, ABCA10, ABCA11P, ABCA12, ABCA13, ABCA15P, ABCA17P, ABCA2, ABCA3, ABCA4, ABCA5, ABCA6, ABCA7,
ABCA8, ABCA9, ABCB1, ABCB10, ABCB11, ABCB4, ABCB5, ABCB6, ABCB7, ABCB8, ABCB9, ABCC1, ABCC10, ABCC11, ABCC12, ABCC13, ABCC2, ABCC3, ABCC4, ABCC5, ABCC5-AS1, ABCC6P1, ABCC8, ABCC9, ABCD1,
ABCD2, ABCD3, ABCD4, ABCE1, ABCF1, ABCF2, ABCF2P2, ABCF3, ABCG1, ABCG2, ABCG4, ABCG5, ABHD1, ABHD10, ABHD11, ABHD12, ABHD12B, ABHD13, ABHD14A, ABHD14A-ACY1, ABHD14B, ABHD15, ABHD16A, ABHD17A, ABHD17B,
ABHD17C, ABHD18, ABHD2, ABHD3, ABHD4, ABHD5, ABHD6, ABHD8, ABI1, ABI2, ABI3, ABI3BP, ABITRAM, ABL1, ABL2, ABLIM1, ABLIM2, ABLIM3, ABO, ABR, ABRA, ABRACL, ABRAXAS1, ABRAXAS1P1, ABRAXAS2,
ABT1, ABTB1, ABTB2, ABTB3, AC000035.1, AC000041.2, AC000058.1, AC000067.1, AC000068.2, AC000068.3, AC000372.1, AC000403.1, AC001226.1, AC002064.1, AC002064.2, AC002069.2, AC002091.1, AC002094.4, AC002101.1, AC002128.1, AC002128.2, AC002310.2, AC002310.4, AC002368.1, AC002384.1,
AC002386.1, AC002398.2, AC002401.3, AC002401.4, AC002456.1, AC002470.1, AC002472.1, AC002480.1, AC002480.2, AC002511.1, AC002558.3, AC002563.1, AC003009.1, AC003035.2, AC003043.1, AC003070.1, AC003092.1, AC003101.2, AC003102.1, AC003666.1, AC003685.1, AC003965.2, AC003975.1, AC003982.1, AC003986.1,
AC003986.2, AC003986.3, AC003988.1, AC003991.1, AC003992.1, AC004014.1, AC004023.1, AC004052.1, AC004053.1, AC004054.1, AC004067.1, AC004069.1, AC004080.1, AC004080.2, AC004083.1, AC004156.1, AC004160.1, AC004217.1, AC004223.2, AC004231.3, AC004233.1, AC004233.2, AC004233.3, AC004241.4, AC004257.1,
AC004263.1, AC004448.1, AC004461.2, AC004466.2, AC004466.3, AC004470.1, AC004471.1, AC004477.2, AC004477.3, AC004492.1, AC004494.1, AC004520.1, AC004522.3, AC004528.2, AC004543.1, AC004584.1, AC004584.3, AC004594.1, AC004637.1, AC004672.2, AC004691.1, AC004702.1, AC004706.1, AC004754.1, AC004771.3,
AC004771.4, AC004775.1, AC004801.3, AC004801.5, AC004801.6, AC004803.1, AC004817.1, AC004817.2, AC004817.3, AC004825.2, AC004830.2, AC004832.4, AC004837.2, AC004837.3, AC004839.2, AC004854.2, AC004869.2, AC004870.2, AC004870.4, AC004875.1, AC004882.2, AC004895.1, AC004908.2, AC004908.3, AC004917.1,
AC004918.4, AC004946.2, AC004975.2, AC004982.1, AC005005.3, AC005008.2, AC005009.1, AC005013.1, AC005034.5, AC005041.3, AC005042.2, AC005046.1, AC005070.3, AC005082.1, AC005096.1, AC005100.1, AC005144.1, AC005154.3, AC005154.4, AC005162.2, AC005180.1, AC005224.1, AC005225.1, AC005225.2, AC005225.3,
AC005229.4, AC005244.2, AC005253.1, AC005256.1, AC005262.2, AC005277.2, AC005280.1, AC005288.1, AC005304.1, AC005304.3, AC005323.1, AC005323.2, AC005324.5, AC005329.2, AC005332.1, AC005332.4, AC005342.1, AC005342.2, AC005344.1, AC005355.1, AC005379.1, AC005381.1, AC005383.1, AC005387.2, AC005392.1,
AC005394.1, AC005479.1, AC005479.2, AC005480.1, AC005482.1, AC005486.1, AC005519.1, AC005520.5, AC005522.1, AC005523.1, AC005537.1, AC005538.1, AC005540.1, AC005544.1, AC005546.1, AC005550.1, AC005580.1, AC005586.2, AC005592.1, AC005597.1, AC005606.2, AC005609.2, AC005609.4, AC005609.5, AC005614.1,
AC005618.1, AC005618.2, AC005625.1, AC005632.3, AC005692.2, AC005695.3, AC005696.1, AC005696.2, AC005703.1, AC005703.2, AC005703.4, AC005722.4, AC005725.1, AC005736.2, AC005740.4, AC005746.1, AC005746.2, AC005746.3, AC005757.1, AC005759.1, AC005776.2, AC005779.2, AC005785.1, AC005786.2, AC005789.1,
AC005828.3, AC005828.4, AC005828.5, AC005837.4, AC005840.2, AC005841.1, AC005845.1, AC005856.1, AC005863.1, AC005899.8, AC005906.2, AC005909.1, AC005912.2, AC005920.1, AC005920.3, AC005920.4, AC005921.2, AC005944.1, AC005954.1, AC005972.1, AC005972.3, AC005999.1, AC006026.3, AC006027.1, AC006055.1,
AC006058.3, AC006076.1, AC006111.1, AC006115.1, AC006116.10, AC006116.6, AC006116.7, AC006116.9, AC006141.1, AC006146.1, AC006148.1, AC006150.1, AC006157.1, AC006159.1, AC006159.2, AC006205.1, AC006213.2, AC006238.1, AC006262.3, AC006288.1, AC006299.1, AC006305.1, AC006357.1, AC006372.2, AC006435.1,
AC006435.3, AC006441.1, AC006441.3, AC006441.4, AC006449.2, AC006449.6, AC006450.1, AC006450.2, AC006460.1, AC006482.1, AC006483.2, AC006487.2, AC006504.1, AC006504.7, AC006511.4, AC006538.3, AC006547.2, AC006557.3, AC006566.1, AC006581.1, AC006581.2, AC006946.2, AC006946.3, AC006947.1, AC006960.2,
AC006960.3, AC006967.3, AC006974.1, AC006974.2, AC007001.1, AC007014.2, AC007029.1, AC007036.1, AC007036.3, AC007038.2, AC007099.2, AC007100.1, AC007106.1, AC007114.2, AC007218.1, AC007223.1, AC007228.1, AC007249.1, AC007250.1, AC007278.1, AC007283.1, AC007292.2, AC007314.1, AC007327.2, AC007336.1,
AC007336.2, AC007342.5, AC007349.1, AC007349.2, AC007349.4, AC007375.3, AC007378.1, AC007383.3, AC007384.1, AC007403.1, AC007405.2, AC007405.3, AC007406.1, AC007423.1, AC007463.1, AC007485.1, AC007491.1, AC007493.2, AC007495.1, AC007496.1, AC007496.2, AC007497.1, AC007513.1, AC007527.1, AC007527.2,
AC007540.1, AC007563.2, AC007570.1, AC007601.2, AC007610.2, AC007620.2, AC007637.1, AC007638.1, AC007639.1, AC007656.2, AC007663.3, AC007663.4, AC007671.1, AC007679.1, AC007684.2, AC007686.2, AC007686.3, AC007687.1, AC007728.3, AC007731.3, AC007749.1, AC007780.1, AC007787.1, AC007795.1, AC007823.1,
AC007834.1, AC007848.2, AC007849.1, AC007861.2, AC007878.1, AC007879.2, AC007879.3, AC007879.4, AC007881.2, AC007881.3, AC007906.1, AC007907.1, AC007922.1, AC007923.4, AC007938.2, AC007938.3, AC007950.1, AC007950.2, AC007952.4, AC007952.6, AC007953.1, AC007991.2, AC007991.3, AC007993.2, AC007998.4,
AC008033.3, AC008035.1, AC008050.1, AC008060.2, AC008063.2, AC008073.1, AC008080.3, AC008083.3, AC008083.4, AC008115.1, AC008115.2, AC008115.3, AC008115.4, AC008121.2, AC008121.3, AC008147.1, AC008149.1, AC008154.1, AC008164.1, AC008250.2, AC008264.2, AC008268.1, AC008269.1, AC008277.1, AC008280.3,
AC008395.1, AC008403.3, AC008406.1, AC008406.3, AC008429.3, AC008434.1, AC008438.2, AC008440.3, AC008443.3, AC008443.4, AC008494.2, AC008494.3, AC008507.2, AC008522.1, AC008525.2, AC008539.1, AC008543.3, AC008543.5, AC008551.1, AC008567.2, AC008569.1, AC008572.1, AC008581.1, AC008592.2, AC008592.4,
AC008601.1, AC008608.2, AC008622.2, AC008632.1, AC008635.1, AC008641.1, AC008652.1, AC008655.2, AC008659.1, AC008662.1, AC008667.1, AC008667.3, AC008667.4, AC008669.1, AC008676.1, AC008686.1, AC008687.3, AC008703.1, AC008705.2, AC008708.1, AC008734.2, AC008735.1, AC008735.2, AC008735.4, AC008736.2,
AC008737.3, AC008738.1, AC008738.2, AC008738.5, AC008738.6, AC008750.4, AC008750.5, AC008758.2, AC008759.2, AC008760.2, AC008761.1, AC008763.1, AC008764.2, AC008764.3, AC008764.5, AC008764.6, AC008764.7, AC008780.1, AC008799.2, AC008805.2, AC008808.1, AC008808.2, AC008825.1, AC008840.1, AC008852.1,
AC008870.1, AC008875.1, AC008877.1, AC008878.3, AC008878.4, AC008897.2, AC008906.2, AC008914.1, AC008945.1, AC008957.3, AC008966.2, AC008972.1, AC008991.1, AC008992.1, AC008993.3, AC009039.1, AC009041.1, AC009041.4, AC009053.2, AC009054.2, AC009055.2, AC009061.1, AC009063.1, AC009063.3, AC009065.1,
AC009075.1, AC009086.2, AC009087.1, AC009088.3, AC009093.2, AC009093.4, AC009093.6, AC009095.1, AC009097.2, AC009097.3, AC009097.4, AC009102.1, AC009102.2, AC009107.1, AC009117.2, AC009118.1, AC009118.2, AC009119.2, AC009120.2, AC009120.4, AC009120.5, AC009126.1, AC009127.1, AC009133.2, AC009133.3,
AC009133.4, AC009137.2, AC009139.1, AC009139.2, AC009145.2, AC009148.1, AC009152.1, AC009159.1, AC009159.2, AC009163.1, AC009163.4, AC009163.6, AC009163.7, AC009229.1, AC009229.2, AC009262.1, AC009269.3, AC009269.4, AC009269.5, AC009271.1, AC009283.1, AC009292.2, AC009303.3, AC009305.1, AC009309.1,
AC009318.2, AC009336.1, AC009365.4, AC009403.2, AC009407.1, AC009446.1, AC009464.1, AC009478.1, AC009486.1, AC009487.1, AC009487.3, AC009495.2, AC009495.3, AC009505.1, AC009509.2, AC009509.4, AC009511.2, AC009522.1, AC009531.1, AC009542.1, AC009558.1, AC009558.2, AC009560.1, AC009570.1, AC009630.2,
AC009630.3, AC009654.1, AC009686.1, AC009686.2, AC009716.1, AC009720.1, AC009754.1, AC009779.5, AC009803.3, AC009804.2, AC009806.1, AC009812.1, AC009831.1, AC009902.3, AC009948.2, AC009948.3, AC009950.1, AC009951.5, AC009955.2, AC009955.3, AC009955.4, AC009961.1, AC009970.1, AC009971.1, AC009974.1,
AC009975.2, AC009988.1, AC010082.1, AC010105.1, AC010145.1, AC010157.1, AC010163.1, AC010196.1, AC010198.1, AC010201.1, AC010205.1, AC010207.1, AC010223.1, AC010247.2, AC010266.1, AC010267.1, AC010271.2, AC010273.2, AC010273.3, AC010280.1, AC010280.3, AC010307.3, AC010319.3, AC010319.5, AC010320.1,
AC010320.3, AC010325.2, AC010327.5, AC010328.1, AC010333.3, AC010335.1, AC010336.1, AC010336.2, AC010336.3, AC010395.1, AC010401.2, AC010422.2, AC010422.4, AC010425.1, AC010445.1, AC010463.2, AC010485.1, AC010487.1, AC010487.3, AC010504.1, AC010525.1, AC010531.5, AC010531.7, AC010538.1, AC010542.2,
AC010542.4, AC010551.3, AC010605.1, AC010618.2, AC010632.1, AC010634.1, AC010641.1, AC010654.1, AC010680.5, AC010719.1, AC010729.2, AC010735.2, AC010737.1, AC010745.2, AC010745.3, AC010745.4, AC010761.2, AC010761.5, AC010761.6, AC010768.2, AC010768.4, AC010776.2, AC010776.3, AC010809.3, AC010834.3,
AC010857.1, AC010883.1, AC010894.3, AC010907.1, AC010907.2, AC010913.1, AC010967.2, AC010969.1, AC010969.2, AC010973.2, AC010976.1, AC010980.1, AC010983.1, AC010997.2, AC010997.3, AC010997.5, AC010998.2, AC011005.4, AC011120.1, AC011243.1, AC011287.1, AC011333.1, AC011337.1, AC011352.1, AC011352.3,
AC011363.1, AC011369.1, AC011374.1, AC011374.2, AC011379.1, AC011389.2, AC011442.1, AC011445.1, AC011445.2, AC011450.1, AC011455.1, AC011461.1, AC011462.2, AC011466.1, AC011466.3, AC011468.1, AC011468.5, AC011471.2, AC011472.3, AC011473.3, AC011474.2, AC011479.3, AC011481.1, AC011483.1, AC011484.1,
AC011491.3, AC011495.2, AC011495.3, AC011498.1, AC011498.3, AC011498.6, AC011500.3, AC011509.2, AC011510.1, AC011511.3, AC011516.1, AC011518.1, AC011525.1, AC011586.1, AC011595.1, AC011595.2, AC011601.1, AC011611.2, AC011676.1, AC011700.1, AC011726.3, AC011731.1, AC011747.2, AC011753.2, AC011773.1,
AC011815.1, AC011815.2, AC011824.4, AC011840.2, AC011840.3, AC011891.2, AC011897.1, AC011939.3, AC011978.2, AC011998.3, AC012038.1, AC012038.2, AC012055.1, AC012065.1, AC012065.3, AC012065.4, AC012081.1, AC012103.1, AC012150.1, AC012150.2, AC012157.2, AC012181.1, AC012181.2, AC012213.2, AC012213.4,
AC012291.2, AC012306.2, AC012307.1, AC012313.5, AC012313.7, AC012313.9, AC012317.1, AC012355.1, AC012358.1, AC012358.3, AC012360.2, AC012366.1, AC012368.1, AC012409.1, AC012409.4, AC012435.3, AC012442.2, AC012456.2, AC012462.2, AC012464.2, AC012464.3, AC012467.1, AC012467.2, AC012485.1, AC012485.2,
AC012501.2, AC012506.1, AC012506.2, AC012506.3, AC012507.3, AC012508.1, AC012508.2, AC012511.1, AC012513.1, AC012531.1, AC012555.2, AC012557.1, AC012560.1, AC012564.1, AC012572.1, AC012574.1, AC012588.1, AC012615.1, AC012615.4, AC012676.1, AC012676.3, AC013248.1, AC013286.1, AC013356.3, AC013394.1,
AC013401.1, AC013403.2, AC013436.1, AC013437.1, AC013451.2, AC013452.2, AC013468.1, AC013480.1, AC013509.1, AC013546.1, AC013549.3, AC013553.4, AC013565.3, AC013640.1, AC013652.2, AC013724.1, AC013726.1, AC013731.1, AC013762.1, AC015522.1, AC015540.1, AC015563.1, AC015574.1, AC015631.1, AC015660.3,
AC015712.1, AC015712.4, AC015712.7, AC015726.1, AC015726.2, AC015795.1, AC015802.1, AC015802.3, AC015802.4, AC015802.5, AC015813.1, AC015813.4, AC015818.2, AC015819.2, AC015845.2, AC015849.2, AC015849.3, AC015849.4, AC015853.1, AC015871.4, AC015878.2, AC015908.2, AC015908.3, AC015908.4, AC015909.3,
AC015909.4, AC015911.2, AC015912.1, AC015912.3, AC015917.2, AC015923.1, AC015936.2, AC015961.2, AC015967.1, AC015987.1, AC016027.1, AC016027.2, AC016027.3, AC016168.1, AC016252.1, AC016257.1, AC016383.1, AC016396.1, AC016396.2, AC016405.1, AC016405.2, AC016526.2, AC016526.4, AC016556.1, AC016586.1,
AC016590.1, AC016597.2, AC016687.2, AC016700.3, AC016716.2, AC016717.2, AC016722.1, AC016722.3, AC016737.2, AC016738.1, AC016745.2, AC016746.1, AC016773.1, AC016813.1, AC016822.1, AC016831.1, AC016831.6, AC016876.3, AC016877.3, AC016885.2, AC016907.2, AC016933.1, AC016949.1, AC016994.1, AC016999.1,
AC017002.1, AC017006.1, AC017015.2, AC017048.3, AC017053.1, AC017067.1, AC017076.1, AC017083.1, AC017083.2, AC017100.1, AC017104.1, AC017104.3, AC017116.1, AC018358.1, AC018362.2, AC018442.2, AC018445.1, AC018450.1, AC018511.1, AC018521.2, AC018521.3, AC018521.4, AC018521.7, AC018541.1, AC018552.2,
AC018552.3, AC018553.1, AC018553.2, AC018558.1, AC018558.2, AC018607.1, AC018616.1, AC018635.2, AC018638.7, AC018648.1, AC018653.1, AC018653.3, AC018680.1, AC018685.2, AC018690.1, AC018695.4, AC018695.6, AC018697.1, AC018730.1, AC018731.1, AC018742.1, AC018755.1, AC018761.2, AC018761.3, AC018761.4,
AC018766.1, AC018767.3, AC018814.1, AC018861.2, AC018866.1, AC018878.1, AC018904.2, AC018926.1, AC018926.2, AC018926.3, AC018953.1, AC019080.5, AC019118.1, AC019118.2, AC019130.1, AC019131.1, AC019133.1, AC019185.2, AC019186.1, AC019197.1, AC019209.1, AC019209.2, AC019209.3, AC019211.1, AC019254.1,
AC019254.2, AC019257.2, AC019349.1, AC020551.1, AC020558.1, AC020558.2, AC020559.1, AC020611.2, AC020612.3, AC020651.1, AC020656.1, AC020656.2, AC020658.2, AC020658.5, AC020659.2, AC020661.2, AC020661.4, AC020718.1, AC020719.1, AC020743.1, AC020743.2, AC020743.3, AC020765.2, AC020891.1, AC020891.2,
AC020891.3, AC020900.1, AC020905.1, AC020908.2, AC020910.2, AC020910.5, AC020911.1, AC020913.1, AC020917.2, AC020917.3, AC020922.3, AC020922.4, AC020928.2, AC020931.1, AC020934.2, AC020978.3, AC020978.4, AC020978.5, AC020980.1, AC021016.3, AC021087.4, AC021146.12, AC021188.1, AC021231.1, AC021242.3,
AC021351.1, AC021422.1, AC021439.1, AC021491.1, AC021491.3, AC021491.4, AC021506.1, AC021534.1, AC021549.1, AC021594.1, AC021594.2, AC021678.2, AC021713.1, AC021733.2, AC021739.2, AC021739.5, AC021785.1, AC021818.1, AC021860.1, AC021979.2, AC022001.2, AC022001.3, AC022007.1, AC022034.4, AC022039.1,
AC022079.1, AC022098.2, AC022098.4, AC022113.1, AC022140.1, AC022146.2, AC022148.2, AC022154.1, AC022164.1, AC022166.2, AC022167.1, AC022167.2, AC022182.1, AC022182.2, AC022201.2, AC022211.1, AC022211.3, AC022336.2, AC022364.1, AC022392.1, AC022395.1, AC022400.2, AC022400.4, AC022447.2, AC022447.3,
AC022447.5, AC022447.6, AC022447.7, AC022467.1, AC022498.1, AC022509.3, AC022509.4, AC022511.1, AC022537.1, AC022613.2, AC022706.1, AC022726.1, AC022726.2, AC022730.3, AC022762.1, AC022762.2, AC022778.1, AC022784.2, AC022784.3, AC022784.6, AC022819.1, AC022874.1, AC022884.1, AC022893.1, AC022893.2,
AC022903.1, AC022915.3, AC022916.1, AC022929.2, AC022966.1, AC023034.1, AC023034.2, AC023043.4, AC023051.1, AC023078.1, AC023115.1, AC023137.1, AC023158.1, AC023300.1, AC023301.1, AC023302.1, AC023310.4, AC023347.1, AC023389.1, AC023394.2, AC023403.1, AC023421.2, AC023442.3, AC023469.1, AC023469.2,
AC023481.1, AC023509.3, AC023669.1, AC023762.1, AC023790.2, AC023794.5, AC023794.6, AC023813.1, AC023830.3, AC023906.2, AC023906.3, AC023908.1, AC024028.1, AC024075.3, AC024132.1, AC024267.3, AC024267.6, AC024270.2, AC024270.3, AC024337.2, AC024361.3, AC024451.4, AC024475.1, AC024559.1, AC024560.1,
AC024575.1, AC024579.1, AC024581.1, AC024610.2, AC024614.1, AC024614.2, AC024619.1, AC024619.2, AC024651.2, AC024681.2, AC024909.1, AC024941.1, AC025031.3, AC025031.4, AC025038.1, AC025048.1, AC025154.1, AC025162.1, AC025162.2, AC025165.4, AC025165.5, AC025171.5, AC025174.1, AC025187.1, AC025244.1,
AC025244.2, AC025257.1, AC025259.1, AC025262.1, AC025271.3, AC025280.1, AC025280.2, AC025283.2, AC025284.1, AC025287.2, AC025300.1, AC025370.1, AC025423.1, AC025430.1, AC025437.3, AC025437.4, AC025437.5, AC025442.1, AC025465.1, AC025465.3, AC025465.4, AC025539.1, AC025566.1, AC025576.1, AC025576.2,
AC025580.3, AC025752.1, AC025754.1, AC025766.1, AC025773.1, AC025810.1, AC025822.2, AC025887.1, AC025918.1, AC025946.1, AC026124.2, AC026191.1, AC026202.2, AC026202.3, AC026316.2, AC026336.3, AC026347.1, AC026353.1, AC026355.2, AC026355.3, AC026356.2, AC026368.1, AC026369.2, AC026401.1, AC026401.3,
AC026458.2, AC026461.3, AC026462.4, AC026469.1, AC026470.2, AC026470.3, AC026471.1, AC026471.3, AC026471.4, AC026471.5, AC026474.1, AC026495.1, AC026583.1, AC026585.1, AC026620.1, AC026688.2, AC026691.1, AC026719.2, AC026726.1, AC026740.1, AC026765.2, AC026770.1, AC026780.2, AC026785.2, AC026785.3,
AC026786.2, AC026787.1, AC026803.1, AC026803.2, AC026950.2, AC026954.3, AC026979.1, AC026979.3, AC027018.1, AC027031.2, AC027045.2, AC027088.1, AC027088.2, AC027117.1, AC027228.2, AC027237.4, AC027243.1, AC027243.2, AC027271.1, AC027277.2, AC027279.1, AC027279.2, AC027281.1, AC027288.1, AC027290.1,
AC027307.1, AC027307.3, AC027315.1, AC027335.1, AC027343.1, AC027419.2, AC027449.1, AC027514.1, AC027514.2, AC027601.3, AC027601.4, AC027607.1, AC027644.3, AC027682.4, AC027682.5, AC027682.6, AC027698.1, AC027702.1, AC027763.2, AC027796.1, AC027801.1, AC027801.3, AC027801.4, AC027807.2, AC032019.1,
AC034102.3, AC034102.6, AC034102.8, AC034154.1, AC034187.1, AC034195.1, AC034206.1, AC034223.1, AC034229.4, AC034232.2, AC034238.2, AC034245.1, AC035139.1, AC036214.2, AC036222.1, AC036222.2, AC037450.1, AC037459.2, AC037459.3, AC037486.1, AC037487.1, AC037487.2, AC039056.2, AC040170.1, AC040174.1,
AC040174.2, AC040904.1, AC040914.1, AC040934.1, AC040963.1, AC040977.1, AC044802.2, AC044839.2, AC044839.3, AC044849.1, AC046130.2, AC046158.2, AC048341.2, AC048344.4, AC048382.1, AC048383.1, AC051619.4, AC051619.6, AC051619.7, AC051619.8, AC051649.1, AC053503.4, AC053503.5, AC055716.3, AC055717.2,
AC055720.2, AC055811.1, AC055811.3, AC060234.3, AC060765.1, AC060766.4, AC061961.1, AC061975.4, AC062004.1, AC062015.1, AC062032.1, AC063919.1, AC063923.2, AC063943.1, AC063947.1, AC063962.1, AC063976.1, AC063977.6, AC063979.2, AC064801.1, AC064802.1, AC064805.1, AC064807.2, AC064807.3, AC064836.2,
AC064836.3, AC064871.2, AC064874.1, AC066612.2, AC067747.1, AC067750.1, AC067751.1, AC067817.1, AC067817.2, AC067838.1, AC067852.3, AC067930.1, AC067930.3, AC067960.1, AC067969.2, AC068014.1, AC068025.1, AC068057.1, AC068058.1, AC068112.1, AC068135.2, AC068189.1, AC068196.1, AC068205.1, AC068205.2,
AC068234.3, AC068295.1, AC068308.1, AC068385.1, AC068389.1, AC068389.2, AC068418.1, AC068418.2, AC068473.5, AC068580.1, AC068594.1, AC068643.1, AC068672.1, AC068675.1, AC068700.1, AC068724.1, AC068759.1, AC068768.1, AC068789.1, AC068790.2, AC068790.3, AC068790.4, AC068790.6, AC068790.7, AC068790.9,
AC068792.1, AC068831.6, AC068888.2, AC068898.1, AC068898.2, AC068944.1, AC068985.1, AC068987.1, AC068987.2, AC069061.2, AC069079.1, AC069120.1, AC069133.1, AC069148.1, AC069185.1, AC069209.1, AC069213.1, AC069234.1, AC069234.3, AC069234.4, AC069234.5, AC069257.1, AC069307.1, AC069366.2, AC069444.1,
AC069503.1, AC069503.3, AC069542.2, AC072062.1, AC073046.1, AC073050.1, AC073052.2, AC073071.1, AC073115.1, AC073176.1, AC073257.1, AC073263.1, AC073263.2, AC073283.2, AC073288.1, AC073288.2, AC073311.1, AC073314.1, AC073316.1, AC073321.1, AC073323.1, AC073326.1, AC073333.1, AC073342.2, AC073343.2,
AC073367.1, AC073389.1, AC073409.1, AC073429.2, AC073476.4, AC073486.1, AC073508.3, AC073525.1, AC073530.1, AC073578.2, AC073610.2, AC073626.1, AC073641.1, AC073651.1, AC073655.1, AC073655.2, AC073657.1, AC073842.1, AC073842.2, AC073862.1, AC073869.5, AC073896.4, AC073896.5, AC073912.1, AC073912.2,
AC073941.1, AC073957.1, AC073957.2, AC073964.1, AC073987.1, AC074011.1, AC074029.3, AC074031.1, AC074032.1, AC074044.1, AC074050.2, AC074099.1, AC074131.1, AC074138.1, AC074194.1, AC074212.1, AC074257.1, AC074286.1, AC074327.1, AC074344.2, AC074389.3, AC076968.1, AC077690.1, AC078777.1, AC078778.1,
AC078795.2, AC078802.1, AC078828.1, AC078842.1, AC078842.2, AC078846.1, AC078850.2, AC078851.1, AC078852.1, AC078852.2, AC078880.1, AC078880.2, AC078880.4, AC078883.2, AC078905.1, AC078909.1, AC078909.2, AC078922.1, AC078929.1, AC078962.1, AC078962.3, AC079015.1, AC079031.1, AC079070.1, AC079098.1,
AC079171.1, AC079174.1, AC079248.1, AC079305.1, AC079305.3, AC079310.1, AC079313.2, AC079336.1, AC079336.4, AC079340.1, AC079349.1, AC079352.1, AC079380.1, AC079384.1, AC079385.3, AC079411.1, AC079414.3, AC079447.1, AC079584.1, AC079598.1, AC079610.1, AC079612.2, AC079684.1, AC079760.1, AC079766.1,
AC079790.1, AC079793.1, AC079801.1, AC079834.2, AC079896.1, AC079915.1, AC079942.1, AC079949.1, AC079949.2, AC079988.1, AC080011.1, AC080013.3, AC080013.4, AC080013.5, AC080038.2, AC080078.1, AC080078.2, AC080129.1, AC080188.1, AC082651.4, AC083801.2, AC083836.1, AC083841.2, AC083843.2, AC083862.2,
AC083864.1, AC083880.1, AC083900.1, AC084018.1, AC084018.2, AC084024.3, AC084030.1, AC084036.1, AC084082.1, AC084116.1, AC084117.1, AC084125.1, AC084125.3, AC084211.1, AC084262.1, AC084291.1, AC084346.1, AC084365.1, AC084398.2, AC084706.1, AC084756.1, AC084781.2, AC084782.1, AC084809.1, AC084819.1,
AC084824.4, AC084855.1, AC084864.1, AC084866.2, AC084871.1, AC084876.1, AC084882.1, AC087045.2, AC087164.1, AC087190.1, AC087190.2, AC087222.1, AC087235.2, AC087239.1, AC087241.4, AC087257.1, AC087276.2, AC087276.3, AC087277.2, AC087280.2, AC087289.1, AC087289.2, AC087289.5, AC087292.1, AC087311.2,
AC087362.1, AC087388.1, AC087392.5, AC087393.2, AC087399.1, AC087430.1, AC087439.1, AC087463.2, AC087477.3, AC087477.5, AC087481.3, AC087500.2, AC087501.3, AC087501.4, AC087518.1, AC087521.1, AC087521.3, AC087588.2, AC087620.1, AC087623.1, AC087623.2, AC087623.3, AC087627.1, AC087633.1, AC087664.1,
AC087672.1, AC087741.1, AC087742.1, AC087749.2, AC087752.3, AC087752.4, AC087854.1, AC087863.2, AC087893.2, AC089998.4, AC089999.2, AC090023.2, AC090044.1, AC090049.1, AC090109.1, AC090115.1, AC090116.1, AC090125.1, AC090138.1, AC090150.2, AC090155.1, AC090164.2, AC090164.3, AC090186.1, AC090193.1,
AC090198.1, AC090206.1, AC090213.1, AC090220.1, AC090229.1, AC090236.2, AC090260.1, AC090340.1, AC090360.1, AC090398.1, AC090409.1, AC090409.2, AC090415.2, AC090457.1, AC090506.1, AC090510.2, AC090517.2, AC090518.1, AC090519.2, AC090527.1, AC090527.3, AC090539.1, AC090559.2, AC090572.3, AC090578.2,
AC090587.2, AC090589.2, AC090607.5, AC090617.1, AC090617.2, AC090617.3, AC090630.1, AC090679.2, AC090692.1, AC090696.1, AC090772.1, AC090791.1, AC090826.2, AC090844.2, AC090907.1, AC090912.1, AC090912.3, AC090922.1, AC090948.2, AC090952.2, AC090970.2, AC090983.1, AC090993.1, AC091027.2, AC091043.1,
AC091045.1, AC091053.1, AC091053.2, AC091062.1, AC091096.1, AC091132.2, AC091133.1, AC091133.3, AC091173.1, AC091179.1, AC091180.3, AC091185.1, AC091212.1, AC091271.1, AC091493.1, AC091544.2, AC091544.4, AC091563.1, AC091564.2, AC091564.5, AC091564.6, AC091588.1, AC091588.2, AC091614.1, AC091730.1,
AC091736.1, AC091769.2, AC091814.1, AC091819.2, AC091820.2, AC091826.2, AC091849.2, AC091891.1, AC091917.2, AC091946.1, AC091962.1, AC091965.1, AC091979.1, AC091979.2, AC092059.1, AC092067.1, AC092068.1, AC092069.1, AC092070.3, AC092071.1, AC092112.1, AC092117.1, AC092118.2, AC092119.2, AC092119.3,
AC092120.1, AC092138.1, AC092139.1, AC092140.1, AC092142.2, AC092143.2, AC092155.1, AC092159.3, AC092162.2, AC092168.1, AC092168.2, AC092171.4, AC092265.1, AC092279.1, AC092295.1, AC092316.1, AC092327.2, AC092332.1, AC092336.1, AC092354.1, AC092354.2, AC092376.1, AC092376.2, AC092422.1, AC092431.1,
AC092435.1, AC092435.3, AC092447.8, AC092468.1, AC092484.1, AC092535.4, AC092546.1, AC092567.1, AC092574.2, AC092611.2, AC092611.3, AC092620.2, AC092634.4, AC092652.2, AC092667.1, AC092673.1, AC092675.1, AC092675.2, AC092687.1, AC092687.2, AC092718.5, AC092720.1, AC092747.1, AC092755.1, AC092756.1,
AC092800.1, AC092802.2, AC092803.1, AC092807.1, AC092807.2, AC092807.3, AC092810.3, AC092811.1, AC092813.1, AC092839.2, AC092848.1, AC092920.1, AC092925.1, AC092941.1, AC092941.2, AC092944.1, AC092953.2, AC092954.2, AC092958.2, AC092966.1, AC092994.1, AC093010.2, AC093010.3, AC093072.1, AC093083.1,
AC093117.1, AC093152.1, AC093157.2, AC093159.1, AC093248.1, AC093249.2, AC093277.1, AC093278.2, AC093283.1, AC093292.1, AC093297.1, AC093382.1, AC093423.2, AC093424.1, AC093484.2, AC093484.4, AC093496.1, AC093503.1, AC093503.2, AC093510.2, AC093512.1, AC093523.1, AC093585.1, AC093591.2, AC093607.1,
AC093620.1, AC093627.3, AC093627.7, AC093639.1, AC093677.2, AC093702.1, AC093732.1, AC093732.2, AC093763.1, AC093766.1, AC093788.1, AC093810.1, AC093821.1, AC093831.1, AC093833.1, AC093838.1, AC093843.1, AC093857.1, AC093865.1, AC093904.1, AC093904.4, AC093911.1, AC093915.1, AC093916.1, AC095057.2,
AC095057.3, AC095059.1, AC096536.2, AC096543.2, AC096558.2, AC096564.2, AC096577.1, AC096588.1, AC096631.1, AC096642.1, AC096649.1, AC096666.1, AC096669.1, AC096677.2, AC096711.1, AC096721.1, AC096736.1, AC096736.2, AC096745.2, AC096773.1, AC096920.1, AC096921.2, AC096947.1, AC096992.2, AC096996.2,
AC097358.2, AC097372.1, AC097372.4, AC097461.1, AC097478.1, AC097480.1, AC097487.1, AC097501.1, AC097504.2, AC097532.2, AC097534.1, AC097535.1, AC097639.1, AC097641.2, AC097658.2, AC097713.1, AC097724.1, AC098479.1, AC098614.1, AC098649.1, AC098657.2, AC098679.1, AC098820.3, AC098828.2, AC098850.2,
AC098868.1, AC098934.4, AC099063.1, AC099066.1, AC099314.1, AC099329.1, AC099343.2, AC099344.2, AC099508.1, AC099508.2, AC099509.2, AC099518.6, AC099524.1, AC099541.1, AC099542.1, AC099550.1, AC099552.3, AC099554.1, AC099567.1, AC099677.4, AC099681.2, AC099681.3, AC099684.3, AC099687.1, AC099753.1,
AC099786.1, AC099786.3, AC099788.1, AC099811.4, AC099811.5, AC100778.1, AC100778.2, AC100778.3, AC100781.1, AC100788.1, AC100791.1, AC100791.2, AC100791.3, AC100793.2, AC100797.1, AC100801.1, AC100803.3, AC100810.3, AC100823.1, AC100827.4, AC100830.2, AC100830.3, AC100832.2, AC100835.1, AC100836.1,
AC100844.1, AC100847.1, AC100871.2, AC100872.2, AC102941.1, AC102953.2, AC103563.2, AC103564.1, AC103591.3, AC103702.1, AC103703.1, AC103724.3, AC103726.1, AC103739.1, AC103740.2, AC103769.1, AC103796.1, AC103808.2, AC103808.3, AC103808.5, AC103809.1, AC103843.1, AC103855.3, AC103876.1, AC103925.1
